MW Enzyme Metabolite Associations
Organism: Homo sapiens
Source: Harmonizome
Biomolecular interactions between metabolites and proteins curated from experimental studies

Saccharopine: AASS
Putrescine: AGMAT, AOC1, ODC1, PAOX, SAT1, SRM
  A four-carbon alkane-alpha,omega-diamine. It is obtained by the breakdown of amino acids and is responsible for the foul odour of putrefying flesh. (Chemical Entities of Biological Interest Ontology, CHEBI_17148)
Deoxyadenosine: ADA, DCK, NT5C1B-RDH14, PNP
N-Acetyl-D-glucosamine: CHIT1, HEXA, HEXB, NAGK, NAGLU, RENBP
  The pyranose form of N-acetyl-D-glucosamine. (Chemical Entities of Biological Interest Ontology, CHEBI_506227)
Deoxyribose 1-phosphate: PGM2, PNP, TYMP, UPP1, UPP2
3beta-Hydroxypregn-5-en-20-one sulfate: STS, SULT2B1
Glucurono-6,3-lactone: ALDH1B1, ALDH2, ALDH3A2, ALDH7A1, ALDH9A1
4-Hydroxybenzoic acid: COQ2
  A monohydroxybenzoic acid that is benzoic acid carrying a hydroxy substituent at C-4 of the benzene ring. (Chemical Entities of Biological Interest Ontology, CHEBI_30763)
D-Glutamine: GLS, GLS2
  The D-enantiomer of glutamine. (Chemical Entities of Biological Interest Ontology, CHEBI_17061)
Androstanedione: AKR1C4, SRD5A1, SRD5A2, SRD5A3
sn-Glycero-3-phosphoethanolamine: GPCPD1, LYPLA1, PLB1
  A glycerophosphatidylethanolamine that has formula C5H14NO6P. (Chemical Entities of Biological Interest Ontology, CHEBI_16929)
Ribose: RBKS
  Any aldopentose where the open-chain form has all the hydroxy groups on the same side in the Fischer projection. Occurrs in two enantiomeric forms, D- and L-ribose, of which only the former is found in nature. (Chemical Entities of Biological Interest Ontology, CHEBI_33942)
dCTP: NME1, NME1-NME2, NME2, NME4, NME6
  A 2'-deoxycytidine phosphate having cytosine as the nucleobase. (Chemical Entities of Biological Interest Ontology, CHEBI_16311)
4-Maleylacetoacetate: GSTZ1, HGD
5S-HETE: GPX1, GPX2, GPX3, GPX7, GPX8
Valine: BCAT1, BCAT2, VARS1
5-Hydroxy-N-formylkynurenine: AFMID, IDO1, IDO2
  An alpha-amino acid that is 5-hydroxykynurenine bearing an N-formyl substituent. (Chemical Entities of Biological Interest Ontology, CHEBI_2065)
15S-HETE: GPX1, GPX2, GPX3, GPX7, GPX8
Fructose 1-phosphate: ALDOA, ALDOB, ALDOC, KHK
  A ketohexose monophosphate consisting of fructose having a phosphate group located at the 1-position (Chemical Entities of Biological Interest Ontology, CHEBI_78737)
Isoleucine: BCAT1, BCAT2, IARS1, IARS2, IL4I1
alpha-D-Galactosyl-(1->3)-1D-myo-inositol: GLA
Proline: EPRS1, P4HA3, PARS2, PRODH, PYCR1, PYCR2
Succinic acid semialdehyde: ABAT, ALDH5A1
Acetoacetic acid: BDH1, FANCA, HMGCL, OXCT1
  A 3-oxo monocarboxylic acid that is butyric acid bearing a 3-oxo substituent. (Chemical Entities of Biological Interest Ontology, CHEBI_15344)
Formiminoglutamic acid: AMDHD1, FTCD
Deoxycytidine: CDA, DCK, NT5C1B-RDH14
3-Methoxy-4-hydroxyphenylethyleneglycol: COMT
cis-Aconitic acid: ACO1, ACO2
  The cis-isomer of aconitic acid. (Chemical Entities of Biological Interest Ontology, CHEBI_32805)
Cholic acid: ACOT8, SLC27A5
  A bile acid that is 5beta-cholan-24-oic acid bearing three alpha-hydroxy substituents at position 3, 7 and 12. (Chemical Entities of Biological Interest Ontology, CHEBI_16359)
7alpha-Hydroxy-cholesterol: CYP7A1, HSD3B7
